# mitochondrial DNA depletion syndrome

Organism: Mus musculus
Source: Rat Genome Database disease ontology annotations
Evidence codes: IAGP association of genotype and phenotype; ISO sequence orthology

A mitochondrial metabolism disease that is characterized by significant reduction in mitochondrial DNA in affected tissues, resulting in impaired mtDNA-encoded protein synthesis and energy production in the affected tissues and organs.

Genes annotated directly (5):
- Twnk (twinkle mtDNA helicase): IAGP from MouseDO
- Fbxl4 (F-box and leucine-rich repeat protein 4): ISO from ClinVar PMID:23993193
- Mpv17 (MpV17 mitochondrial inner membrane protein): ISO from ClinVar PMID:17576681
- Tk2 (thymidine kinase 2, mitochondrial): ISO from ClinVar PMID:12682338
- Polg (polymerase (DNA directed), gamma): ISO from ClinVar PMID:12210792

Further genes annotated to more specific terms (27):
- Agk (acylglycerol kinase)
- Aqp4 (aquaporin 4)
- Dguok (deoxyguanosine kinase)
- Guk1 (guanylate kinase 1)
- Lig3 (ligase III, DNA, ATP-dependent)
- Mgme1 (mitochondrial genome maintenance exonuclease 1)
- Mrm2 (mitochondrial rRNA methyltransferase 2)
- Msto1 (misato 1, mitochondrial distribution and morphology regulator)
- mt-Tk (tRNA lysine, mitochondrial)
- mt-Tw (tRNA tryptophan, mitochondrial)
- Ncaph2 (non-SMC condensin II complex, subunit H2)
- Opa1 (OPA1, mitochondrial dynamin like GTPase)
- Polg2 (polymerase (DNA directed), gamma 2, accessory subunit)
- Polrmt (polymerase (RNA) mitochondrial (DNA directed))
- Rcbtb2 (regulator of chromosome condensation (RCC1) and BTB (POZ) domain containing protein 2)
- Rrm2b (ribonucleotide reductase M2 B (TP53 inducible))
- Sco2 (SCO2 cytochrome c oxidase assembly protein)
- Slc25a10 (solute carrier family 25 (mitochondrial carrier, dicarboxylate transporter), member 10)
- Slc25a21 (solute carrier family 25 (mitochondrial oxodicarboxylate carrier), member 21)
- Slc25a4 (solute carrier family 25 (mitochondrial carrier, adenine nucleotide translocator), member 4)
- Sod2 (superoxide dismutase 2, mitochondrial)
- Sucla2 (succinate-Coenzyme A ligase, ADP-forming, beta subunit)
- Suclg1 (succinate-CoA ligase, GDP-forming, alpha subunit)
- Suclg2 (succinate-Coenzyme A ligase, GDP-forming, beta subunit)
- Tfam (transcription factor A, mitochondrial)
- Tkfc (triokinase, FMN cyclase)
- Tymp (thymidine phosphorylase)

Identifier: DOID:0070329
Synonyms: mitochondrial DNA depletion syndromes; mtDNA depletion syndrome
Parent terms: is a mitochondrial metabolism disease
Child terms with annotated genes: mitochondrial DNA depletion syndrome-21 (1); mitochondrial DNA depletion syndrome 16 (1); mitochondrial DNA depletion syndrome 16B (1); mitochondrial DNA depletion syndrome 17 (1); mitochondrial DNA depletion syndrome 18 (1); mitochondrial DNA depletion syndrome 19 (1); mitochondrial DNA depletion syndrome 20 (1); mitochondrial myopathy and ataxia (1); mitochondrial DNA depletion syndrome 3 (2); Alpers-Huttenlocher syndrome (3); mitochondrial DNA depletion syndrome 5 (2); mitochondrial DNA depletion syndrome 6 (1); mitochondrial DNA depletion syndrome 9 (2); mitochondrial DNA depletion syndrome 11 (1); mitochondrial DNA depletion syndrome 12a (1); mitochondrial DNA depletion syndrome 13 (1); Sengers syndrome (3); mitochondrial DNA depletion syndrome 12b (1); mitochondrial DNA depletion syndrome 14 (1); mitochondrial DNA depletion syndrome 15 (1); Mitochondrial DNA Depletion Syndrome, MNGIE Type (8); Mitochondrial DNA Depletion Syndrome, Myopathic Form (1); Mitochondrial DNA Depletion Syndrome, Hepatocerebral Form, Autosomal Recessive (1)
